Organism: Homo sapiens
Source: Probes & Drugs

Targets (18):
- ADRA1A (adrenoceptor alpha 1A): biochemical pActivity 5.32
- AR (androgen receptor): biochemical pActivity 4.86
- CYP11B1 (cytochrome P450 family 11 subfamily B member 1): biochemical pActivity 4.52
- CYP11B2 (cytochrome P450 family 11 subfamily B member 2): biochemical pActivity 4.89
- CYP121: biochemical pActivity 5.22
- CYP125: biochemical pActivity 4.37
- CYP19A1 (cytochrome P450 family 19 subfamily A member 1): biochemical pActivity 4.66
- CYP2C19 (cytochrome P450 family 2 subfamily C member 19): biochemical pActivity 5.09
- CYP2C9 (cytochrome P450 family 2 subfamily C member 9): biochemical pActivity 4.54
- CYP3A4 (cytochrome P450 family 3 subfamily A member 4): biochemical pActivity 5.0
- CYP51A: biochemical pActivity 4.92
- CYP51A1 (cytochrome P450 family 51 subfamily A member 1): biochemical pActivity 4.28
- CYP51B: biochemical pActivity 5.39
- ERG11: inhibitor
- HMOX1 (heme oxygenase 1): biochemical pActivity 4.1
- HSP90AA1 (heat shock protein 90 alpha family class A member 1): biochemical pActivity 5.33
- LMNA (lamin A/C): biochemical pActivity 6.3
- PF3D7_1443900: biochemical pActivity 5.57

Compound: FLUCONAZOLE
